# manganese ion transmembrane transport

Organism: Candida tropicalis MYA-3404
Source: Gene Ontology annotations
Aspect: biological process
Evidence codes: IEA electronic annotation

A process in which a manganese ion is transported from one side of a membrane to the other by means of some agent such as a transporter or pore.

Genes annotated directly (2):
- CTRG_01741 (NRAMP family metal ion transporter): acts upstream of or within, IEA
- CTRG_03659 (divalent metal ion transporter): acts upstream of or within, IEA

Identifier: GO:0071421
Synonyms: manganese ion membrane transport; transmembrane manganese transport
Parent terms: is a manganese ion transport; is a monoatomic cation transmembrane transport
